Gene set: dopaminergic neuron
Species: Homo sapiens
Database: Harmonizome dataset TISSUES Text-mining Tissue Protein Expression Evidence Scores
Description: A dopaminergic neuron is a neuron that releases dopamine from its synapses. Dopaminergic neurons are present chiefly in the ventral tegmental area (VTA) of the midbrain, substantia nigra pars compacta, and arcuate nucleus of the hypothalamus. They are believed to be the primary neuron used in the reward system of the ventral tegmental area and the substantia nigra pars compacta. (BRENDA Tissue and Enzyme Source Ontology, BTO_0004032)
Set type: tissue
Association: protein-tissue associations from automated text-mining of biomedical literature
Measurement: association by text-mining

Genes (394):
TH, GDNF, LRRK2, PITX3, MAOB, IGKV1-17, BDNF, SLC18A2, DDC, PINK1, LMX1A, NRTN, NR4A2, DRD2, SNCAIP, PRKN, CASP3, CDNF, SNCA, LMX1B, EN1, PARK7, SHH, PRL, FGF8,
CALB1, FGF20, GPR37, NTS, ATP13A2, SOD2, BAX, CHRNA4, MANF, COMT, FOS, NGF, FGF2, GCH1, TAC1, GAD2, DBH, JUN, MAOA, OTX2, PSPN, NES, SLC6A3, MAPK8, HMOX1,
PTEN, SNCB, MAP2, NTF3, FOXA2, NTF4, CHAT, CAT, DECR1, CNR1, FBXO7, AKT1, MICU3, PVALB, RBFOX3, GFAP, OPRM1, RAB29, AIMP2, ASCL1, MAP3K13, UBE2S, CALB2, RET, PENK,
WNT1, PTN, GPX1, UBE2K, PARP1, NEUROG2, AIF1, PPP1R1B, HSPA4, TAAR1, PTGS2, CCK, DRD3, CASP9, RHBDL1, GFRA2, ENO2, DRD1, VPS35, MAPT, FERD3L, MICU2, NFE2L2, PDYN, SLC6A2,
SEPTIN5, POMC, MIR133B, LHB, AGAP1, GPX4, MAP3K12, RGS10, TPH1, PACRG, GPX5, SOX1, TNF, NKX2-2, HPRT1, GDF5, AIFM1, ACHE, HTR1A, MSX1, IL1B, FBXW5, UBC, ARTN, EN2,
RPS27A, GAD1, MAP4, BCL2L1, LINGO4, TP53, SDF4, SLC11A2, PAX6, TRH, FTL, UBB, FTH1, LINGO1, DNTT, KCNJ12, GBA1, NRG1, CREB1, GRM5, USP30, TOR1A, NQO1, GRM1, TSSC4,
FOSB, NDUFB11, PORCN, ERBB4, NPY, BECN1, CRYZ, SYP, GABBR1, TACR3, ADORA2A, SLC40A1, KCNJ6, PPARG, MTOR, SLC6A4, UCN, RGPD3, CASP8, GRK5, SNCG, DNAJB1, DNM1L, NDUFB1, GRM4,
TGFB2, GYPE, GFRA1, CDK5, NPS, TGFB1, BAIAP3, VPS41, GSK3B, KCNN3, ADCYAP1, HTRA2, RNF19A, GRK6, SLC22A3, DNAJC14, SYN1, FGF1, RAB1A, THAP1, OTP, DRD4, NRP2, RNF41, DUOX2,
UBR7, DUOX1, IGF1, LGALS4, ZFP62, ESR1, BAG5, GCLC, TYR, GDF15, UBE3C, PUS10, L1CAM, CRH, NECAB2, ABCE1, HTR3A, OGG1, SLC38A1, SLC17A6, ACO1, ELAVL3, HNRNPH3, RUNDC3A, SIM1,
BNIP3, RANBP2, BCL2, CYB561, MC1R, TXN, TRPC1, LINGO2, PNMT, GHRL, SEMA3F, TNFAIP8, MEF2D, NKX6-1, GLB1, BCHE, PGAM5, MDK, HSPA9, GSTP1, GLRX2, TAF1, SIRT5, VIP, TGFB3,
FRRS1, SIRT7, DDIT3, SCAND2P, FGF16, LHX5, CNTF, MSRA, USP39, NTN1, SDC3, TNS1, GRIA1, MAPK3, SIRT4, PRDX2, PTPN5, DDIT4, MAP3K11, SERINC2, SYVN1, PAWR, NIPSNAP1, OLIG2, RGS4,
ATMIN, DRD5, SIRT2, IL6, CNOT2, KCNJ9, MAP3K5, USP19, TSPO, MAZ, BTBD9, GLRX, FOXA1, OTX1, DNASE1L2, TACR1, CYTL1, SMO, HDAC9, EMX1, SIRT6, NMNAT3, RNF31, SOX2, F2R,
FGF9, ADRA1B, ACO2, MAPK10, MMP3, LRP5, MAPK14, EPS15L1, SST, FAIM, GRIN2B, GNRH1, SLC17A8, TRAK1, ERN1, ITGAM, PISD, GLI1, LHX1, ECI1, NNMT, RTN4R, NEUROG1, CARD17P, UCP2,
UACA, SLC18A3, SMAD5-AS1, GRM2, TRPM2, HCRT, ANXA5, SEMA3C, MYT1L, SIRT1, GSX2, CRHR1, NEDD4, PARL, SLC41A1, FKBP1B, TF, PTPRD, OXTR, CASP2, PTPN12, ASPNAT, UBE2D3, VTA1, STARD6,
WNT5A, TFAM, NPAS1, DGUOK, NDUFA1, NOS2, PSMC1, UBE2M, DCX, DAD1, CDH22, FXN, CISD1, ADCY2, ACTB, GFRA3, PTPN11, FTMT, SIRT3, CYP2D7, MFN2, GRIA4, TRAP1, AMBRA1, CARTPT,
EDA, SLC25A14, CYP2D6, NOX1, ACTG1, IMMT, CCKAR, ANKRD23, NDFIP1, KYNU, GSTA2, MFN1, DST, FYN, NDUFV2, PTPRB, PTPRZ1, GAPDH, PCNA
